Monocyte, Endothelium
Mus musculus, CellMarker 2.0

Cell Ontology: CL:0000576
Papers: Ischemic tissue released microvesicles induce monocyte reprogramming and increase tissue repair by a tissue factor-dependent mechanism. Cardiovascular research 2021 (PMID 34406379)
Tissue: Endothelium
Condition: normal

Marker genes (5):
- Cd68 (CD68 antigen): experiment (PMID 34406379)
- Vwf (Von Willebrand factor): experiment (PMID 34406379)
- Kdr (kinase insert domain protein receptor): reported as VEGFR2; experiment (PMID 34406379)
- Csf1r (colony stimulating factor 1 receptor): reported as CD115; experiment (PMID 34406379)
- VE-cadherin: experiment (PMID 34406379)
